GO term: D-type glycerophospholipase activity
Species: Candida albicans SC5314
Database: Gene Ontology annotations
Description: A glycerophospholipase activity that cleaves the second phosphodiester bond between the phosphate and phospholipid, releasing a phosphatidic acid.
Identifier: GO:0004630
Synonyms: D-type phospholipase activity; phospholipase D activity
Parent terms: is a glycerophospholipase activity; is a phosphoric diester hydrolase activity
Child terms with annotated genes: N-acylphosphatidylethanolamine-specific phospholipase D activity (1)
Aspect: molecular function
Evidence codes: IBA biological aspect of ancestor; IMP mutant phenotype; ISS sequence or structural similarity

Genes annotated directly (1):
- PLD1 (phospholipase D): enables, IMP PMID:11283284; ISS PMID:9655935; ISS PMID:11283284; IBA

Further genes annotated to more specific terms (1):
- CAALFM_C100470CA (N-acetylphosphatidylethanolamine-hydrolyzing phospholipase D)
